response to extracellular stimulus (GO:0009991)
Rattus norvegicus, miEAA, GO Annotations indirect mature

microRNAs (1):
rno-miR-378a-5p
